mitochondrial mRNA catabolic process (GO:0000958)
Drosophila melanogaster, FlyEnrichr library GO Biological Process GeneRIF Predicted zscore

Set type: genes predicted for the term from their co-expression with genes already linked to it

Genes (11):
- Ada3 (transcriptional Adaptor 3)
- Dis3 (Dis3)
- IntS14 (Integrator 14)
- Mesh1 (Metazoan SpoT homolog-1)
- mora (morgana)
- Ns1 (Nucleostemin 1)
- Rae1 (Rae1)
- ric8a (ric8a)
- thoc5 (thoc5)
- U2af50 (U2 small nuclear riboprotein auxiliary factor 50)
- YL-1 (YL-1)
